AC034193.5
Homo sapiens, miEAA, NPInter mature

microRNAs (2):
- hsa-miR-3118
- hsa-miR-134-5p
